ZSCAN9 (zinc finger and SCAN domain containing 9)
Homo sapiens, DoRothEA, low-confidence levels D and E

Confidence scale: A (highest, curated) to E (lowest, predicted from motifs or co-expression)

Confidence E, positive mode of regulation (218):
ABCD4 ACIN1 AGAP4 AGAP6 ANAPC7 ANKRD10 ANKRD49 ANKS3 AP4B1 ATAT1 ATXN7L2 B3GAT3 BIVM BRD8 BRICD5 BTN2A1 C12orf76 C20orf96 C2CD2L C2orf68 C3orf62 C8orf76 CATSPERH CCDC174 CCDC66
CCNL2 CDPF1 CEP43 CFAP298 CHTOP CLK2 CLK3 CLK4 COPS7B CPSF7 CRAMP1 CRYGS CSRNP2 CUZD1 DDX55 DDX56 DEF8 DFFB DHX34 DPH7 DTYMK DYNLT2 E2F5 EED EIF2B1
EP400P1 EXOSC8 FNTA GBA2 GDI1 GGA3 GPS2 HARS2 HINFP HMBOX1 HOXB3 IFT43 IMMP1L INPP5E INTS4 IRF9 IRGQ KHDC4 KIN LIPT1 LSM8 LYG1 MBD1 MDM4 ME3
METTL3 MITD1 MOB3C MRPL46 MRPS25 MSANTD2 MTERF3 MUS81 MUTYH NDUFAF7 NOL12 NOL8 NPHP3 NPIPA1 NPIPA3 NUP42 ODR4 PABPN1 PAM16 PCID2 PDE7A PELP1 PGBD1 PHF11 PNN
POFUT2 POLG2 POMGNT1 PPT2-EGFL8 PRKRIP1 PRPF39 PRR14 PRR3 RBM19 RBM4 RBM4B RBM5 RNF34 RP9 RRP8 RSAD1 RWDD3 S100PBP SAAL1 SAFB SETD4 SHFL SMARCD1 SPIN2A SRRM5
SRRT SRSF2 SRSF6 SRSF7 SS18L1 STX1A SUPT20H SUPT7L TARDBP TEFM TGDS THEM4 THOC1 TIA1 TIAL1 TIGD1 TJAP1 TMEM42 TRA2A TRIM52 TRMT10B TRMT13 TRNAU1AP TTC14 TTC31
TVP23A UQCC1 UQCC6 URGCP USP21 USPL1 WRAP73 XYLT2 ZBTB26 ZBTB34 ZBTB49 ZC3H11A ZC3H8 ZCCHC8 ZCCHC9 ZFP62 ZFTRAF1 ZGLP1 ZKSCAN3 ZKSCAN7 ZMYM6 ZNF112 ZNF133 ZNF140 ZNF175
ZNF182 ZNF19 ZNF195 ZNF202 ZNF211 ZNF212 ZNF225 ZNF226 ZNF234 ZNF250 ZNF260 ZNF283 ZNF284 ZNF286A ZNF30 ZNF320 ZNF333 ZNF354A ZNF354B ZNF397 ZNF419 ZNF506 ZNF512 ZNF547 ZNF549
ZNF567 ZNF623 ZNF684 ZNF691 ZNF692 ZNF77 ZNF783 ZNF785 ZNF789 ZNF814 ZNF823 ZNF84 ZNF875 ZSCAN12 ZSCAN16 ZSCAN26 ZSCAN29 ZSCAN30
